Organism: Caenorhabditis elegans
Source: WormBase anatomy annotations

Genes expressed here (13):
- ace-2 (Carboxylic ester hydrolase): WBPaper00049020
- unc-55 (Nuclear hormone receptor unc-55): WBPaper00041941 | enriched, WBPaper00066550
- lin-41 (Protein lin-41): WBPaper00061922
- cho-1 (High-affinity choline transporter 1): WBPaper00049020 | enriched, WBPaper00061651
- unc-53 (Adapter protein unc-53;Calponin-homology (CH) domain-containing protein): WBPaper00005353 | enriched, WBPaper00061651
- unc-8 (Degenerin unc-8): WBPaper00060815
- lin-39 (Homeobox protein lin-39): WBPaper00059042; WBPaper00060123; WBPaper00062521 | enriched, WBPaper00061651
- coq-8 (Atypical kinase coq-8, mitochondrial): WBPaper00027036
- ceh-48 (One cut domain family member): WBPaper00060123 | enriched, WBPaper00066550
- unc-17 (Vesicular acetylcholine transporter unc-17): WBPaper00049020 | enriched, WBPaper00061651
- unc-62 (Homeobox protein unc-62): WBPaper00060123 | enriched, WBPaper00061651
- ceh-13 (Homeobox protein ceh-13): WBPaper00060123 | enriched, WBPaper00066550
- unc-3 (Transcription factor unc-3): WBPaper00059042 | enriched, WBPaper00061651

Genes expressed here: WBPaper00060123 (19):
nsy-7 ceh-89 zag-1 ceh-82 unc-4 ceh-30 ceh-41 ceh-74 ceh-38 ceh-100 zfh-2 ceh-39 ceh-88 ceh-18 ceh-21 ceh-20 ceh-44 mab-5 ceh-58

Genes expressed here: enriched, WBPaper00061651 (60):
tbb-2, F13E9.11, aqp-2, lntl-1, frm-1, his-62, cpna-5, spc-1, C26D10.6, twk-7, C13A2.12, ZK757.2, twk-43, tsp-7, linc-25, mig-1, rrn-3.1, madd-4, his-24, tpan-1, elt-1, unc-70, sax-7, ND6, twk-30,
F46C5.2, F53F8.6, T10B5.4, nlp-9, lron-14, ZK742.6, tba-1, unc-44, snt-1, hil-2, sup-1, unc-54, F38B6.6, K09F6.10, nssp-78, K09F6.9, mab-9, rplp-0, zyx-1, lin-42, unc-80, lep-5, acr-14, nlr-1, npr-2,
cmd-1, acs-2, F43C9.2, unc-77, twk-13, eat-6, exc-7, cle-1, K07C11.7, acr-2

Genes expressed here: enriched, WBPaper00061651; WBPaper00066550 (20):
F22F1.2, lfi-1, rol-6, W05E10.5, K09E4.4, zzz-1, F57A8.1, Y53F4B.45, F28E10.1, odr-2, hecw-1, sng-1, gbb-2, nlp-21, K09F6.13, C08G9.1, gpd-2, rab-3, oig-5, F47D12.3

Genes expressed here: enriched, WBPaper00066550 (93):
- dsh-1 (DiSHevelled related)
- flp-18 (SVPGVLRF-amide 3)
- pck-2 (Phosphoenolpyruvate carboxykinase)
- F52A8.3 (uncharacterized protein)
- glb-18 (Globin domain-containing protein)
- gpd-3 (Glyceraldehyde-3-phosphate dehydrogenase 3)
- ZK1128.7 (SHSP domain-containing protein)
- soem-1 (Protein soem-1)
- hil-1 (Histone H1.X)
- lgc-39 (Ligand-Gated ion Channel)
- nhr-19 (Nuclear hormone receptor family member nhr-19)
- nrsn-1 (uncharacterized protein)
- par-1 (Serine/threonine-protein kinase par-1)
- cab-1 (Protein cab-1)
- octr-1 (G-protein coupled receptors family 1 profile domain-containing protein)
- paf-2 (Platelet-activating factor acetylhydrolase homolog 2)
- egl-44 (TEA domain-containing protein;Transcription enhancer factor-like protein egl-44)
- sbt-1 (Neuroendocrine protein 7B2)
- K03H6.5 (G-protein coupled receptors family 1 profile domain-containing protein)
- F46A8.13 (ncRNA)
- C06E7.2 (uncharacterized protein)
- ncx-4 (Sodium/calcium exchanger membrane region domain-containing protein)
- F45D3.2 (Branchpoint-bridging protein;Homeobox domain-containing protein)
- T19C4.5 (GLOBIN domain-containing protein)
- pfn-1 (Profilin-1)
- tsp-8 (Tetraspanin)
- kel-8 (BACK domain-containing protein;BTB domain-containing protein;Kelch-like protein 8)
- aldo-1 (Fructose-bisphosphate aldolase 1)
- rrc-1 (GTPase-activating protein rrc-1)
- gtnt-48 (Glycosyltransferase family 92 protein)
- hsp-16.11 (Heat shock protein Hsp-16.1/Hsp-16.11)
- H23N18.5 (Venom protein)
- igcm-4 (receptor protein-tyrosine kinase)
- flp-11 (SPLDEEDFAPESPLQ-amide)
- fbxa-24 (DUF38 domain-containing protein)
- E01G6.2 (uncharacterized protein)
- enol-1 (Enolase)
- F47F2.1 (cAMP-dependent protein kinase, catalytic subunit-like)
- F56H9.2 (30S ribosomal protein S16;Venom peptide)
- flcn-1 (Folliculin;Folliculin DENN domain-containing protein;UDENN FLCN/SMCR8-type domain-containing protein)
- snt-3 (C2 domain-containing protein)
- npr-16 (G-protein coupled receptors family 1 profile domain-containing protein)
- F02E11.7 (Citrate-sodium symporter;MFS transporter;SLC36A1)
- drn-1 (GTP-binding protein drn-1)
- abts-3 (Bicarbonate transporter-like transmembrane domain-containing protein)
- clip-1 (CAP-Gly domain-containing linker protein 1 homolog)
- lgc-33 (Neurotransmitter-gated ion-channel ligand-binding domain-containing protein)
- cwn-2 (Protein Wnt-2)
- VM106R.1 (BTB domain-containing protein)
- cnnm-3 (Metal transporter cnnm-3)
- tnt-2 (Troponin T)
- F42A9.9 (Protein with signal anchor)
- T01G1.2 (uncharacterized protein)
- pck-1 (Phosphoenolpyruvate carboxykinase)
- M01H9.3 (uncharacterized protein)
- dct-1 (NIP3 homolog)
- msa-1 (uncharacterized protein)
- C50E3.6 (Ig-like domain-containing protein)
- rfc-1 (Replication factor C subunit 1)
- shc-2 (SH2 domain-containing protein)
- tbc-19 (TBC1 domain family member 2B)
- EGAP4.1 (uncharacterized protein)
- C56G2.4 (uncharacterized protein)
- F32B4.5 (KCTD8/12/16 H1 domain-containing protein)
- apl-1 (Amyloid-beta-like protein)
- F37A8.7 (ncRNA)
- ric-4 (Synaptosomal-associated protein)
- R12C12.10 (uncharacterized protein)
- pacs-1 (Phosphofurin acidic cluster sorting protein 2)
- sms-1 (Phosphatidylcholine:ceramide cholinephosphotransferase 1)
- fat-1 (Omega-3 fatty acid desaturase fat-1)
- cah-2 (Putative carbonic anhydrase-like protein 2)
- cal-4 (EF-hand domain-containing protein)
- nssp-11 (UPAR/Ly6 domain-containing protein)
- Y72A10A.1 (F-box domain-containing protein;F-box/FBD/LRR-repeat protein;FBD domain-containing protein)
- ZC443.4 (DUF659 domain-containing protein)
- H01G02.3 (Activin_recp domain-containing protein)
- npr-29 (putative G-protein coupled receptor npr-29)
- scpl-1 (CTD small phosphatase-like protein 1)
- scrm-2 (Phospholipid scramblase)
- madd-2 (E3 ubiquitin-protein ligase TRIM9)
- frpr-19 (G-protein coupled receptors family 1 profile domain-containing protein)
- pzls-1 (PEHE domain-containing protein;TPX2 domain-containing protein)
- pccb-1 (Propionyl-CoA carboxylase beta chain, mitochondrial)
- C24H12.1 (F-box domain-containing protein)
- C08G5.7 (EGF-like domain-containing protein;GED domain-containing protein)
- F26F12.8 (uncharacterized protein)
- M03E7.1 (Major sperm protein)
- tsct-1 (Protein tsct-1)
- mom-5 (Protein mom-5)
- saeg-1 (Suppressor of activated egl-4 protein 1)
- glb-22 (GLOBIN domain-containing protein;Globin domain-containing protein)
- sre-23 (Serpentine Receptor, class E (Epsilon))

Structure: AS3
Ventral cord motor neuron, innervates dorsal muscles, no ventral counterpart
Identifier: WBbt:0003923
Parent terms: is a ventral cord neuron; is a AS neuron
